Organism: Homo sapiens
Source: ChEA3 tissue library, muscle
Content: genes co-expressed with the factor in samples of this tissue

Co-expressed genes (300):
RP11-360K13.2, TPRX2, RP11-432M8.2, DNTT, CTC-360J11.6, TRIM64, CTC-360J11.5, RP11-257K9.8, RP11-10F11.3, PRAMEF9, KHDC1P1, RP11-60C6.8, RP11-554D14.4, NEUROG2, PRAMEF26, TRIM49C, TRIM64FP, RP11-366M4.8, PRAMEF36P, TRIM43, AC073135.2, KRT19P1, RFPL1, PRAMEF18, TRIM51BP,
TRIM43B, TPRX1, KHDC1L, TRIM51, RFPL4B, PNP, RP11-366M4.14, RFPL2, RFPL3S, PRAMEF8, KLF18, CCNA1, RP11-123G9.1, CTB-25J19.1, SLC34A2, NXF1, FAM90A27P, RPL7P35, FRG2B, RP11-432M8.17, RP11-321E2.13, AC073135.3, TRIM53CP, TRIM51CP, NLRP4,
FAM90A13, FAM90A28P, TRIM43CP, NT5C1B-RDH14, RBBP6, FAM90A25P, PRAMEF33, PRAMEF15, FRG2, PRR23D2, NT5C1B, STARP1, TRIM51EP, TRIM51DP, HNRNPCL3, PRAMEF13, PRR23D1, ZSCAN4, USP17L8, HNRNPCL2, ZNF217, C1DP2, ZNF296, ZNF705EP, ZSCAN5DP,
TRIM48, RP11-432M8.13, RP11-60C6.5, ZSCAN5C, ZNF280A, PRAMEF25, RP11-432M8.11, TRIM49B, PRAMEF28P, ALYREF, RP11-265D19.6, TAF4B, RP11-440D17.5, TRIM51HP, PRAMEF14, RP11-432M8.8, SSU72L5, RP11-56P9.11, PRAMEF20, KDM4E, CTD-2132H18.5, PRAMEF6, PRSS58, TRIM51G, RP11-60C6.6,
DUXA, ZNF705A, CTC-512J14.5, PRAMEF12, RP11-440D17.1, PRAMEF1, LEUTX, FRG2EP, SIAH1, SSU72L4, MBD3L5, CTC-287O8.1, TRIM51FP, FAM90A2P, PRAMEF5, INSM1, RP11-321E2.6, ZNHIT6, PRAMEF11, AC004870.5, RP11-506B6.7, C1DP4, CTD-2325A15.3, RP11-735A19.2, RP11-432M8.9,
HNRNPCL1, RP11-56P9.4, MBD3L3, KLF17, MBD3L2, GTF2F1, ALPG, TRIM53BP, FAM90A17, FOXR1, TRIM53AP, FRG2C, ZSCAN5B, RP11-72M10.8, BRDTP1, SCB-64M4.1, DPPA3, ATP5PBP3, ODC1, SSU72L2, ZNF705D, RP11-292I17.1, FAM90A10, RBMXP4, PRELID3BP4,
PRAMEF10, EOMES, DEFB119, RP11-313I2.10, TRIM64B, CTR9, RP11-404J24.1, CTB-14A14.2, ATP5PBP7, RP11-366M4.19, C1DP3, B3GALNT2P1, DBR1, PRAMEF22, AL008723.1, SNAI1P1, PTP4A1, RP11-1236K1.8, ZNF551, RP11-1217F2.22, RP11-107P7.1, RP11-357K9.2, TFIP11, PRELID3BP6, SPANXN3,
SRSF8, PRAMEF7, TRIM49D2, CLEC17A, TAS2R2, RP11-63E5.1, NFYA, RP11-321E2.11, RP11-351I21.7, TRIM64EP, ZNF214, RP11-707M1.9, ZNF705G, PRAMEF34P, TRIM49D1, KRT8P50, ZNF679, RP11-435F17.3, PRAMEF30P, SPTY2D1, SLC10A4, OR2W6P, PRAMEF2, AC084121.17, PRAMEF17,
RP11-321E2.5, RP11-321E2.10, ZIM3, RP11-219H23.2, BHLHE22, RP11-432M8.19, RP11-313I2.7, OR2B6, FAM90A23, PHB1P11, KLHL15, PRAMEF4, BECN2, SIRT1, RP11-88I21.1, SETP21, FBXO33, RP11-72M10.5, EEF1A1P36, PSPN, FAHD2P1, CKBP1, PRAMEF32P, RFPL3, TUBG1P,
ZNF735, AL031601.4, IGKV3OR22-2, H1-6, PIGHP1, RP11-456P18.2, KRTAP13-4, PRAMEF27, DDIAS, ARC, SRRT, PRAMEF31P, OR7E160P, RP11-1195F20.7, MAP2K4P1, GJE1, USP29, MED26, RP11-589M4.2, FOXO1B, EMBP1, RP11-109M19.4, SPAG11A, RP11-738O11.9, TRIM49,
SYNJ1, AC006539.6, FRG2FP, RP11-471N19.1, RP11-365H23.1, RP11-241K18.2, KRT18P63, BRD2, CYCSP27, HAUS1P3, TRIM36, PRR20A, PRR20B, PRR20D, PRR20E, FAM90A4P, UBTFL6, RP11-597M17.2, SDCBP2P1, PRR20C, CCR8, IFNWP4, UBTFL7, CT476828.11, CT476828.22,
RP11-432M8.12, RFPL4A, AC018892.8, RBBP8P1, YTHDC1, RP1-102E24.6, HMGB3P23, AP000648.3, USP17L7, HOXB6, NUP58P1, DUSP12P1, AC114973.1, PRELID3BP7, RP1-131F15.2, LIPF, RP11-358N4.6, FAM218A, PABPN1, SPMAP2, PRAMEF35P, MTCO2P29, DUSP21, RP11-360D2.1, RPL32P35

Transcription factor: ZNF705B (zinc finger protein 705B)
